GO term: DNA metabolic process
Species: Mus musculus
Database: Gene Ontology annotations
Description: Any cellular metabolic process involving deoxyribonucleic acid. This is one of the two main types of nucleic acid, consisting of a long, unbranched macromolecule formed from one, or more commonly, two, strands of linked deoxyribonucleotides.
Identifier: GO:0006259
Synonyms: cellular DNA metabolism; DNA metabolism
Parent terms: is a nucleic acid metabolic process
Child terms with annotated genes: telomere maintenance (102); DNA double-strand break processing (23); DNA strand displacement (1); formation of extrachromosomal circular DNA (5); DNA replication (179); DNA topological change (9); DNA replication initiation (27); DNA repair (419); base-excision repair, AP site formation (9); base-excision repair, gap-filling (5); nucleotide-excision repair, DNA gap filling (5); DNA damage tolerance (30); DNA modification (14); DNA catabolic process (27); DNA recombination (236); DNA integration (4); DNA strand elongation (19); mitochondrial DNA metabolic process (23); DNA replication, Okazaki fragment processing (2); meiotic DNA double-strand break formation (9); DNA strand invasion (5); DNA protection (5); maintenance of DNA repeat elements (5); DNA-templated DNA replication maintenance of fidelity (64); resolution of DNA recombination intermediates (8); DNA biosynthetic process (77); G-quadruplex DNA formation (1); DNA strand resection involved in replication fork processing (13); chromosomal 5-methylcytosine DNA demethylation pathway (5)
Aspect: biological process
Further genes annotated only to more specific terms: 621
Evidence codes: IDA direct assay; IEA electronic annotation; IMP mutant phenotype; ISO sequence orthology; ISS sequence or structural similarity

Genes annotated directly (6):
- Parp1 (poly (ADP-ribose) polymerase family, member 1): acts upstream of or within, IMP PMID:11756244; IMP PMID:12707040
- Wrn (Werner syndrome RecQ like helicase): acts upstream of or within, IMP PMID:11756244; IMP PMID:12707040 | involved in, ISS; IEA; ISO
- Trex2 (three prime repair exonuclease 2): involved in, ISS; IEA; ISO
- Trex1 (three prime repair exonuclease 1): involved in, IDA PMID:11279105
- Helq (helicase, POLQ-like): acts upstream of or within, ISO PMID:11751861
- Dntt (deoxynucleotidyltransferase, terminal): acts upstream of or within, IDA PMID:8464703 | involved in, IEA; ISO

Genes annotated directly: involved in, IEA (17):
- Top2b (topoisomerase (DNA) II beta)
- Exosc3 (exosome component 3)
- Dmc1 (DNA meiotic recombinase 1)
- Dnase2a (deoxyribonuclease II alpha)
- Top2a (topoisomerase (DNA) II alpha)
- Pold2 (polymerase (DNA directed), delta 2, regulatory subunit)
- Pole (polymerase (DNA directed), epsilon)
- Exosc6 (exosome component 6)
- Rev3l (REV3 like, DNA directed polymerase zeta catalytic subunit)
- Actr5 (ARP5 actin-related protein 5)
- Pole2 (polymerase (DNA directed), epsilon 2 (p59 subunit))
- Hus1b (HUS1 checkpoint clamp component B)
- Ino80 (INO80 complex subunit)
- Rad51 (RAD51 recombinase)
- Dnase2b (deoxyribonuclease II beta)
- Rnf168 (ring finger protein 168)
- Spo11 (SPO11 initiator of meiotic double stranded breaks)
